Relations of Homo sapiens ENG in curated interaction databases, through Pathway Commons

ENG interacts with ABCF1 (IntAct) [PMID 31540324]; ABHD14B (IntAct/BioGRID) [PMID 31540324]; ABI3 (IntAct/BioGRID) [PMID 31540324]; ABLIM1 (IntAct) [PMID 31540324]; ACIN1 (IntAct/BioGRID) [PMID 31540324]; ACVR1 (BioGRID/HPRD) [PMID 9872992]; ACVR2A (BioGRID/HPRD) [PMID 9872992, 23967299]; ACVR2B (BioGRID) [PMID 9872992]; ACVRL1 (IntAct/DIP/BioGRID) [PMID 10767348, 15702480, 23868260, 28564608]; AEN (IntAct/BioGRID) [PMID 31540324]; ANG (IntAct) [PMID 28777577]; ARAF (IntAct/BioGRID) [PMID 31540324]; ARF4 (IntAct/BioGRID) [PMID 31540324]; ARL6IP1 (IntAct/BioGRID) [PMID 31540324]; ARRB2 (IntAct) [PMID 22940691]; ATG4B (IntAct/BioGRID) [PMID 31540324]; ATL3 (IntAct/BioGRID) [PMID 31540324]; ATP5PB (IntAct/BioGRID) [PMID 31540324]; ATP6V0D1 (IntAct/BioGRID) [PMID 31540324]; AURKB (BioGRID) [PMID 31586073]; BCKDK (IntAct/BioGRID) [PMID 31540324]; BCL10 (IntAct/BioGRID) [PMID 31540324]; BIN3 (IntAct/BioGRID) [PMID 31540324]; BMP2 (BioGRID/HPRD) [PMID 9872992]; BMP7 (BioGRID/HPRD) [PMID 9872992].
ENG interacts with BMPR2 (BioGRID) [PMID 23967299]; CALD1 (IntAct/BioGRID) [PMID 31540324]; CAP1 (IntAct/BioGRID) [PMID 31540324]; CAPN2 (IntAct/BioGRID) [PMID 31540324]; CAPRIN1 (IntAct) [PMID 31540324]; CARM1 (IntAct/BioGRID) [PMID 31540324]; CAVIN3 (IntAct/BioGRID) [PMID 31540324]; CCDC12 (IntAct/BioGRID) [PMID 31540324]; CCDC137 (IntAct/BioGRID) [PMID 31540324]; CCND3 (IntAct/BioGRID) [PMID 31540324]; CCZ1 (IntAct/BioGRID) [PMID 31540324]; CCZ1B (IntAct/BioGRID) [PMID 31540324]; CDK1 (IntAct/BioGRID) [PMID 31540324]; CDK18 (IntAct/BioGRID) [PMID 31540324]; CDKN2AIP (IntAct/BioGRID) [PMID 31540324]; CFAP20 (IntAct/BioGRID) [PMID 31540324]; CHCHD3 (IntAct/BioGRID) [PMID 31540324]; CHMP1A (IntAct/BioGRID) [PMID 31540324]; CLP1 (IntAct/BioGRID) [PMID 31540324]; CNOT11 (IntAct/BioGRID) [PMID 31540324]; CNOT9 (IntAct/BioGRID) [PMID 31540324]; COMMD10 (IntAct/BioGRID) [PMID 31540324]; COMMD3 (IntAct/BioGRID) [PMID 31540324]; CRNN (IntAct/BioGRID) [PMID 31540324]; CSNK1D (IntAct/BioGRID) [PMID 31540324].
ENG interacts with CTTN (IntAct) [PMID 31540324]; CWC15 (IntAct) [PMID 31540324]; CXorf38 (IntAct/BioGRID) [PMID 31540324]; DDAH2 (IntAct/BioGRID) [PMID 31540324]; DENR (IntAct/BioGRID) [PMID 31540324]; DNAJB12 (IntAct/BioGRID) [PMID 31540324]; DNAJC17 (IntAct/BioGRID) [PMID 31540324]; DNAJC9 (IntAct/BioGRID) [PMID 31540324]; DSTN (IntAct/BioGRID) [PMID 31540324]; DYNLT4 (HPRD) [PMID 16982625]; EEF1E1 (IntAct/BioGRID) [PMID 31540324]; EEFSEC (IntAct/BioGRID) [PMID 31540324]; EFEMP1 (IntAct/BioGRID) [PMID 31540324]; EFHD2 (IntAct/BioGRID) [PMID 31540324]; EGFL7 (IntAct/BioGRID) [PMID 31540324]; EIF1AY (IntAct/BioGRID) [PMID 31540324]; EMC8 (IntAct/BioGRID) [PMID 31540324]; ESAM (IntAct/BioGRID) [PMID 31540324]; EXOSC3 (IntAct/BioGRID) [PMID 31540324]; EXOSC6 (IntAct/BioGRID) [PMID 31540324]; EXOSC7 (IntAct/BioGRID) [PMID 31540324]; FAM168B (IntAct/BioGRID) [PMID 31540324]; FARSB (IntAct/BioGRID) [PMID 31540324]; FN3KRP (IntAct/BioGRID) [PMID 31540324]; FOXJ3 (IntAct/BioGRID) [PMID 31540324].
ENG interacts with FSD1 (IntAct/BioGRID) [PMID 31540324]; GDF15 (IntAct/BioGRID) [PMID 31540324]; GDF2 (BioGRID) [PMID 17311849]; GET4 (IntAct/BioGRID) [PMID 31540324]; GLIPR1 (IntAct/BioGRID) [PMID 31540324]; GLRX3 (IntAct/BioGRID) [PMID 31540324]; GTF2B (IntAct/BioGRID) [PMID 31540324]; GTF2H2 (IntAct/BioGRID) [PMID 31540324]; H1-0 (IntAct/BioGRID) [PMID 31540324]; HAUS1 (IntAct/BioGRID) [PMID 31540324]; HCLS1 (IntAct/BioGRID) [PMID 31540324]; HIRIP3 (IntAct) [PMID 31540324]; HMG20B (IntAct/BioGRID) [PMID 31540324]; HMGN1 (IntAct/BioGRID) [PMID 31540324]; HSD17B12 (IntAct/BioGRID) [PMID 31540324]; HYCC2 (IntAct) [PMID 31540324]; IGFBP7 (IntAct/BioGRID) [PMID 31540324]; IGKV2-28 (IntAct) [PMID 31540324]; IGLC2 (IntAct/BioGRID) [PMID 31540324]; IGLC3 (IntAct) [PMID 31540324]; IGLL5 (IntAct/BioGRID) [PMID 31540324]; IKBIP (IntAct/BioGRID) [PMID 31540324]; INHBA (HPRD) [PMID 9872992]; ITGA5 (IntAct) [PMID 22940691]; ITGB1 (IntAct) [PMID 22940691].
ENG interacts with IVD (IntAct/BioGRID) [PMID 31540324]; JAM3 (IntAct/BioGRID) [PMID 31540324]; KCNAB1 (IntAct) [PMID 31540324]; KHSRP (IntAct/BioGRID) [PMID 31540324]; KLF16 (IntAct/BioGRID) [PMID 31540324]; L3HYPDH (IntAct/BioGRID) [PMID 31540324]; LANCL1 (IntAct/BioGRID) [PMID 31540324]; LGALS3 (IntAct/BioGRID) [PMID 31540324]; LMNA (IntAct) [PMID 31540324]; LMNB2 (IntAct/BioGRID) [PMID 31540324]; LRG1 (IntAct/DIP) [PMID 23868260]; LRWD1 (IntAct/BioGRID) [PMID 31540324]; LSM14A (IntAct/BioGRID) [PMID 31540324]; LYAR (IntAct/BioGRID) [PMID 31540324]; LYPLAL1 (IntAct/BioGRID) [PMID 31540324]; LYZ (IntAct/BioGRID) [PMID 31540324]; MAIP1 (IntAct/BioGRID) [PMID 31540324]; MAP1B (IntAct/BioGRID) [PMID 31540324]; MAPK1IP1L (IntAct/BioGRID) [PMID 31540324]; MAPRE1 (IntAct/BioGRID) [PMID 31540324]; MBD3 (IntAct/BioGRID) [PMID 31540324]; METTL1 (IntAct/BioGRID) [PMID 31540324]; MINK1 (IntAct/BioGRID) [PMID 31540324]; MLH1 (IntAct/BioGRID) [PMID 31540324]; MMP14 (IntAct) [PMID 22296769].
ENG interacts with MOB4 (IntAct/BioGRID) [PMID 31540324]; MORF4L2 (IntAct/BioGRID) [PMID 31540324]; MRPL15 (IntAct/BioGRID) [PMID 31540324]; MRPL24 (IntAct/BioGRID) [PMID 31540324]; MRPL45 (IntAct/BioGRID) [PMID 31540324]; MRPS18B (IntAct/BioGRID) [PMID 31540324]; MRPS22 (IntAct/BioGRID) [PMID 31540324]; MRPS23 (IntAct/BioGRID) [PMID 31540324]; MRPS26 (IntAct/BioGRID) [PMID 31540324]; MSTO1 (IntAct/BioGRID) [PMID 31540324]; MYADM (IntAct/BioGRID) [PMID 31540324]; NAGK (IntAct/BioGRID) [PMID 31540324]; NARS2 (IntAct/BioGRID) [PMID 31540324]; NDUFA10 (IntAct/BioGRID) [PMID 31540324]; NDUFV2 (IntAct/BioGRID) [PMID 31540324]; NELFA (IntAct/BioGRID) [PMID 31540324]; NGDN (IntAct/BioGRID) [PMID 31540324]; NOB1 (IntAct/BioGRID) [PMID 31540324]; NSMCE2 (IntAct/BioGRID) [PMID 31540324]; NSRP1 (IntAct) [PMID 31540324]; NTHL1 (IntAct/BioGRID) [PMID 31540324]; NUBP2 (IntAct/BioGRID) [PMID 31540324]; NUP50 (IntAct/BioGRID) [PMID 31540324]; ORC6 (IntAct) [PMID 31540324]; PAFAH1B1 (IntAct/BioGRID) [PMID 31540324].
ENG interacts with PARP12 (IntAct/BioGRID) [PMID 31540324]; PDLIM5 (IntAct/BioGRID) [PMID 31540324]; PGAM2 (IntAct/BioGRID) [PMID 31540324]; PGP (IntAct/BioGRID) [PMID 31540324]; PIP4K2A (IntAct/BioGRID) [PMID 31540324]; PLEKHF2 (IntAct/BioGRID) [PMID 31540324]; PLRG1 (IntAct/BioGRID) [PMID 31540324]; PMF1 (IntAct/BioGRID) [PMID 31540324]; PMPCA (IntAct/BioGRID) [PMID 31540324]; POLR1C (IntAct/BioGRID) [PMID 31540324]; PPOX (IntAct/BioGRID) [PMID 31540324]; PRPSAP1 (IntAct/BioGRID) [PMID 31540324]; PRRC2B (IntAct) [PMID 31540324]; PRTFDC1 (IntAct/BioGRID) [PMID 31540324]; PSME2 (IntAct/BioGRID) [PMID 31540324]; PSTPIP2 (IntAct/BioGRID) [PMID 31540324]; PTGR1 (IntAct/BioGRID) [PMID 31540324]; PTPN13 (BioGRID) [PMID 31540324]; PTTG1IP (IntAct/BioGRID) [PMID 31540324]; PXN (IntAct/BioGRID) [PMID 31540324]; PYCR3 (IntAct/BioGRID) [PMID 31540324]; QDPR (IntAct/BioGRID) [PMID 31540324]; RAB21 (IntAct/BioGRID) [PMID 31540324]; RAD51AP1 (IntAct) [PMID 31540324]; RBM7 (IntAct/BioGRID) [PMID 31540324].
ENG interacts with RBMS2 (IntAct/BioGRID) [PMID 31540324]; RNASEH2B (IntAct/BioGRID) [PMID 31540324]; RNF126 (IntAct/BioGRID) [PMID 31540324]; RNF25 (IntAct/BioGRID) [PMID 31540324]; RNMT (IntAct/BioGRID) [PMID 31540324]; RPIA (IntAct/BioGRID) [PMID 31540324]; RRP9 (IntAct/BioGRID) [PMID 31540324]; RSRC2 (IntAct/BioGRID) [PMID 31540324]; RTF1 (IntAct) [PMID 31540324]; S100A16 (IntAct/BioGRID) [PMID 31540324]; SAFB2 (IntAct) [PMID 31540324]; SAR1A (IntAct/BioGRID) [PMID 31540324]; SCEL (IntAct) [PMID 31540324]; SDHB (IntAct/BioGRID) [PMID 31540324]; SEC22B (IntAct/BioGRID) [PMID 31540324]; SF3B2 (IntAct/BioGRID) [PMID 31540324]; SH3RF2 (IntAct) [PMID 31540324]; SLC25A5 (IntAct/BioGRID) [PMID 31540324]; SMAD1 (IntAct/BioGRID) [PMID 31540324]; SMAD5 (IntAct/BioGRID) [PMID 31540324]; SMAP1 (IntAct) [PMID 31540324]; SMARCD1 (IntAct/BioGRID) [PMID 31540324]; SNAP23 (IntAct/BioGRID) [PMID 31540324]; SORD (IntAct/BioGRID) [PMID 31540324]; SPC24 (IntAct/BioGRID) [PMID 31540324].
ENG interacts with SPCS2 (IntAct/BioGRID) [PMID 31540324]; SRA1 (IntAct/BioGRID) [PMID 31540324]; TAF8 (IntAct/BioGRID) [PMID 31540324]; TAF9 (IntAct/BioGRID) [PMID 31540324]; TBCB (IntAct/BioGRID) [PMID 31540324]; TCOF1 (IntAct/BioGRID) [PMID 31540324]; TEX101 (IntAct/BioGRID) [PMID 30097533]; TGFB1 (IntAct/BioGRID/HPRD) [PMID 1326540, 12015308, 20856203]; TGFB1I1 (IntAct/BioGRID) [PMID 31540324]; TGFB2 (HPRD) [PMID 12015308]; TGFB3 (BioGRID/HPRD) [PMID 1326540, 9872992]; TGFBR1 (IntAct/DIP/BioGRID/HPRD) [PMID 9872992, 12015308, 15702480, 18974388, 23868260]; TGFBR2 (DIP/BioGRID/HPRD) [PMID 9872992, 12015308, 15702480, 23868260]; TGFBR3 (HPRD) [PMID 12568406]; TGOLN2 (BioGRID) [PMID 35696571]; THOC7 (IntAct/BioGRID) [PMID 31540324]; TJP2 (IntAct/BioGRID) [PMID 31540324]; TMED4 (IntAct/BioGRID) [PMID 31540324]; TMEM106B (BioGRID) [PMID 33545068]; TMEM33 (IntAct/BioGRID) [PMID 31540324]; TOMM40 (IntAct/BioGRID) [PMID 31540324]; TRIM21 (IntAct/BioGRID) [PMID 31540324]; TSN (IntAct/BioGRID) [PMID 31540324]; TUFM (BioGRID) [PMID 22939629]; TWF2 (IntAct) [PMID 31540324].
ENG interacts with TXN (IntAct/BioGRID) [PMID 31540324]; TXNDC9 (IntAct/BioGRID) [PMID 31540324]; UBA3 (IntAct/BioGRID) [PMID 31540324]; UBXN7 (IntAct/BioGRID) [PMID 31540324]; VPS26B (IntAct/BioGRID) [PMID 31540324]; WARS1 (IntAct/BioGRID) [PMID 31540324]; WASF3 (IntAct/BioGRID) [PMID 31540324]; WASH2P (IntAct) [PMID 31540324]; WDR5 (IntAct/BioGRID) [PMID 31540324]; YTHDF2 (IntAct) [PMID 31540324]; ZNF185 (IntAct/BioGRID) [PMID 31540324].